MP_DECREASED_EMBRYONIC_CILIUM_LENGTH
Mus musculus, MSigDB 2026.2.Mm, Mammalian Phenotype Ontology

reduced length of the cilia of the mouse embryo found on the cells of the embryonic node

Exact source: MP:0011998

Members (12):
Lztfl1, Foxj1, Mbd4, Intu, Dync2li1, Mks1, Ift122, B9d1, Noto, Atmin, Cluap1, Dynll1
